HIF1A (hypoxia inducible factor 1 subunit alpha) (part 2 of 6)
Homo sapiens, UniBind robust binding sites

Method: ChIP-seq peaks with a well-placed motif match, within 1000 bases of a transcription start site; from most of the collection's experiments

Genes with a site, most supported first, continued:
BOLA1, MTMR11, OTUD7B, PRPF3, MLLT11, RFX5, RFX5-AS1, POGZ, S100A4, INTS3, UBAP2L, LTAP1, PMVK, AL451085.1, EFNA1, DPM3, KRTCAP2, TRIM46, MUC1, LMNA, ENSG00000289593, METTL25B, ISG20L2, HDGF, AIM2,
SNHG28, LOC124904434, IGSF9, UFC1, AL592295.4, AL592295.5, RN7SL466P, ATF6, ATF6-DT, MGST3, AL358115.1, FAM78B, CD247, TIPRL, FIRRM, METTL18, PRRC2C, VAMP4, METTL13, SUCO, CACYBP, LOC105371622, COP1, ENSG00000236021, ENSG00000273062,
TPR, ODR4, PTGS2, ENSG00000273129, LOC124900414, TIMM17A, ELF3, ENSG00000234678, ELK4, SLC41A1, ENSG00000286619, RASSF5, YOD1, TRAF5, AC092803.1, AC092803.4, BATF3, CENPF, TGFB2, ENSG00000232480, SLC30A10, IARS2, FAM177B, SUSD4, CNIH4,
SDE2, ENSG00000289341, ACBD3, PARP1, STUM, CDC42BPA, SNAP47, JMJD4, LOC105373289, ARF1, MRPL55, CCSAP, ABCB10, DISC1, ENSG00000224436, RN7SL299P, AL360006.1, SLC35F3, AL122008.1, TARBP1, RBM34, ENSG00000289114, TBCE, LOC124904559, ZNF670-ZNF695,
ZNF670, ZNF672, LARP4B, GTPBP4, AL359878.1, MANCR, TASOR2, GDI2, AL596094.1, FBH1, ANKRD16, RBM17, PFKFB3, PFKFB3-AS1, LINC00707, USP6NL, USP6NL-AS1, CDC123, NUDT5, SEPHS1, ENSG00000289585, PRPF18, VIM, HACD1, ARL5B,
SKIDA1, AL358780.1, ARHGAP21, ANKRD26, ITGB1, ITGB1-DT, CREM, AL392046.1, ZNF37BP, RNU6ATAC11P, ZNF22-AS1, ZNF22, WASHC2C, ENSG00000290460, ERCC6, WASHC2A, WASHC2EP, ENSG00000227121, LOC107984236, LINC00845, ADO, NRBF2, HERC4, HNRNPH3, PBLD,
KIFBP, SUPV3L1, TACR2, COL13A1, TYSND1, SAR1A, SLC29A3, CDH23-AS1, DNAJB12, DNAJC9, DNAJC9-AS1, ENSG00000288559, PPP3CB, PPP3CB-AS1, RNA5SP321, RPS24, AL583852.1, PPIF, AL844892.2, BMPR1A, AC067750.1, SHLD2, GLUD1, AL138767.1, PAPSS2,
KLLN, MLDHR, CPEB3, FRA10AC1, PDLIM1, ALDH18A1, LCOR, FRAT2, ENSG00000225850, MMS19, COX15, CUTC, ENSG00000285932, ERLIN1, NOLC1, FBXL15, DUSP5, PDCD4, ENSG00000203497, ADRB1, HSPA12A, EIF3A, ENSG00000289126, BAG3, CHST15,
BCCIP, UROS, C10orf143, INPP5A, TUBGCP2, ZNF511, ZNF511-PRAP1, PTDSS2, RNH1, RASSF7, LMNTD2, AP2A2, TSSC4, SLC67A1, CARS1, AC108448.3, APBB1, RRP8, ILK, AC091564.2, AC107884.2, EIF3F, LMO1, RPL27A, SNORA3A,
WEE1, AMPD3, LOC124902629, GALNT18, FAR1, NAV2, METTL15, LINC02742, ATG13, HARBI1, ARFGAP2, NR1H3, ACP2, PSMC3, SSRP1, TMEM132A, VPS37C, VWCE, TUT1, ENSG00000255508, INTS5, LBHD1, UQCC3, HNRNPUL2, HNRNPUL2-BSCL2,
WDR74, RNU2-2, RCOR2, NAA40, TRPT1, NUDT22, FKBP2, LOC114841035, ESRRA, MEN1, PPP2R5B, ARL2, ARL2-SNX15, SNX15, CDCA5, ZFPL1, FRMD8, ENSG00000278050, ENSG00000289883, LTBP3, PCNX3, KAT5, RNASEH2C, DRAP1, C11orf68,
BBS1, RAD9A, RPS6KB2, CHKA, ENSG00000255236, C11orf24, LOC105369363, IGHMBP2, MRPL21, PPFIA1, ENSG00000289074, CTTN, ENSG00000246889, SHANK2, KRTAP5-14P, NUMA1, LRRC51, LRTOMT, ATG16L2, ENSG00000285693, ARHGEF17, UCP2, AP003717.4, LIPT2, LIPT2-AS1,
ENSG00000255136, ARRB1, RPS3, SNORD15A, KLHL35, DGAT2, DGAT2-DT, CLNS1A, CCDC90B, ENSG00000255234, CCDC83, ENSG00000279742, EED, ENSG00000288809, RAB38, CTSC, LOC101929174, SRSF8, ENSG00000245552, CCDC82, JRKL, ENSG00000281655, DCUN1D5, CUL5, AP003307.1,
CFAP68, FDXACB1, ENSG00000258529, CRYAB, DLAT, NCAM1, ZW10, PCSK7, RNF214, AP000757.2, JAML, MPZL2, ENSG00000280032, HINFP, GRIK4, GRAMD1B, ENSG00000255045, DCPS, TIRAP-AS1, LINC02098, ENSG00000289223, SNX19, NTM-AS3, RAD52, FBXL14,
ENSG00000289832, COPS7A, ENSG00000288814, MLF2, LRRC23, ENSG00000111671, RPL13P5, RIMKLB, LRP6, CDKN1B, ENSG00000278969, AC087239.1, ENSG00000289928, AC023051.1, PTHLH, SINHCAF, FLJ13224, ETFBKMT, BICD1, BICD1-AS1, ENSG00000274293, TWF1, SLC38A1, PCED1B, RHEBL1,
C1QL4, FMNL3, CSRNP2, AC068987.2, ATG101, KRT75, EIF4B, TNS2, IGFBP6, RARG, TARBP2, AC023509.3, HOXC9, CD63, CD63-AS1, ESYT1, AC034102.6, NABP2, INHBE, DDIT3, LOC128125814, AGAP2-AS1, LRIG3, LRIG3-DT, XPOT,
MDM2, FAABTP, GLIPR1L2, NAP1L1, ZDHHC17, TMTC2, AC091214.1, AC010201.1, ENSG00000139323, POC1B-GALNT4, UBE2N, CRADD, PLXNC1, NR2C1, CDK17, GAS2L3, ENSG00000257994, TDG, ENSG00000288744, ALDH1L2, WASHC4, TCP11L2, PWP1, TCHP, ARPC3,
PPP1CC, DDX54, RITA1, TBX3, AC125603.3, ENSG00000290033, AC002563.1, TRIAP1, GATC, ENSG00000279001, ENSG00000286586, DIABLO, VPS33A, ENSG00000256861, ZCCHC8, AC127002.2, CDK2AP1, RILPL1, DDX55, NCOR2, ENSG00000256292, PUS1, ENSG00000255992, NOC4L, DDX51,
PGAM5, ANKLE2, ZNF605, LOC124903064, GJA3, CRYL1, SAP18, LOC124900339, SKA3, MRPL57, ZDHHC20, TNFRSF19, MIPEP, PCOTH, MTIF3, ENSG00000289827, LNX2, ENSG00000186184, KATNAL1, USPL1, BRCA2, ZAR1L, N4BP2L2, PDS5B, UFM1,
LINC00571, LHFPL6, COG6, SMIM2-AS1, SLC25A30, ENSG00000251015, COG3, SUCLA2, NUDT15, FNDC3A, AL161421.1, ENSG00000176124, ENSG00000276089, COMMD6, ENSG00000224933, KCTD12, GPC6, AL354811.1, GPR180, AL442067.3, ZIC2, LOC101927712, CUL4A, LAMP1, ADPRHL1,
SUPT16H, LOC107984643, METTL3, DAD1, MMP14, IPO4, AL136295.17, SDR39U1, ENSG00000258744, HECTD1, RNU6-8, NPAS3, SPTSSA, NFKBIA, LOC112268136, PNN, FBXO33, LOC105370460, FKBP3, FANCM, DNAAF2, ENSG00000258537, RTRAF, GNPNAT1, GNPNAT1-DT,
FERMT2, DDHD1, DDHD1-DT, GMFB, CGRRF1, FBXO34, FBXO34-AS1, KTN1, KTN1-AS1, ACTR10, JKAMP, L3HYPDH, PPM1A, MNAT1, ENSG00000258989, SGPP1, SYNE2, ESR2, HSPA2-AS1, HSPA2, SPTB, FUT8, ENSG00000276116, ZFP36L1, ACTN1-DT,
EXD2, SUSD6, SRSF5, MED6, ENSG00000258689, PCNX1, AC004825.2, AC004817.3, DCAF4, RBM25, ENSG00000258813, ACOT2, TMED10, AL691403.2, FOS, ENSG00000259687, VASH1, ENSG00000258569, IRF2BPL, AC007686.3, ISM2, STON2, ENSG00000275198, CALM1, RPS6KA5,
PPP4R3A, TRIP11, AK7, ENSG00000258404, LINC00239, ATP5MJ, MIR4710, ENSG00000279140, LOC124903398, TEDC1, KLF13, OTUD7A, AQR, DPH6, DPH6-DT, ENSG00000261635, MEIS2, AC078909.1, RASGRP1, GPR176, GPR176-DT, BUB1B, LOC105370791, EHD4, ZNF106,
AC051619.8, COXFA4L3, ENSG00000259354, AC090527.3, DUT, DUT-AS1, SLC27A2, ZNF280D, AC025271.3, POLR2M, LIPC-AS1, TRIP4, ZNF609, OAZ2, SPG21, DENND4A, SMAD3, FEM1B, ENSG00000260657, PAQR5, PAQR5-DT, UACA, MYO9A, SENP8, ARIH1,
ENSG00000261423, CPLX3, ULK3, SIN3A, SNUPN, ENSG00000260235, UBE2Q2, CIB2, MTHFS, AC015871.7, EFL1, SAXO2, C15orf40, ENSG00000260608, ENSG00000288850, SH3GL3, FANCI, TICRR, SEMA4B, FAM174B, IGF1R, LUNAR1, AC015712.1, GCAWKR, TM2D3,
ENSG00000289028, MRPL28, CIAO3, JPT2, MAPK8IP3, MRPS34, EME2, GFER, NTHL1, TSC2, RNPS1, ENSG00000260778, TBC1D24, AMDHD2, ELOB, AC092117.1, FLYWCH2, CLDN9, TNFRSF12A, CLDN6, TRIDDENT, ENSG00000288935, GLIS2, DNAAF8, ANKS3,
ZNF500, ENSG00000279357, GRIN2A, ZC3H7A, ENSG00000260352, CCP110, THUMPD1, ABCA15P, SMG1P3, POLR3E, GGA2, UBFD1, EARS2, RBBP6, KDM8, CDIPT, CDIPTOSP, AC120114.2, ZNF764, ENSG00000288983, SRCAP, SRCAP-AS1, BCL7C, MIR762, HSD3B7,
AC135050.5, FUS, ARMC5, AC026471.1, SIAH1, LOC105371240, TENT4B, NOD2, CHD9, RBL2, MMP15, CFAP20, ENSG00000260927, GINS3, AC009118.2, CNOT1, SLC38A7, RRAD, CIAO2B, CES2, CTCF, LOC100505942, ACD, PARD6A, SLC7A6,
SLC7A6OS, PRMT7, RNU4-30P, TERF2, PDPR, ST3GAL2, CMTR2, LOC102723786, AP1G1, ATXN1L, IST1, AC009053.2, PDPR2P, TMEM170A, ENSG00000261717, GABARAPL2, KARS1, ENSG00000166848, LINC01227, PKD1L2, AC099524.1, RN7SKP190, USP10, FBXO31, ZCCHC14,
BANP, CYBA, RNF166, CTU2, ENSG00000224888, VPS9D1, ZNF276, TUBB3, AC092143.2, DRC4, LIAT1, LOC105371430, GLOD4, MRM3, RPA1, SMYD4, METTL16, CLUH, AC005696.1, HASPIN, CAMKK1, PSMB6, RNF167, SLC25A11, CAMTA2,
AC004771.3, BACC1, ASGR1, DVL2, PHF23, ZBTB4, ENSG00000181222, MPDU1, MPDU1-AS1, ENSG00000214999, ALOXE3, PER1, PFAS, AC135178.4, KRABD2, USP43, AC118755.2, ZNF18, ENSG00000289910, SNHG29, ENSG00000277108, FLCN, ENSG00000264187, NT5M, GID4,
ATPAF2, LLGL1, AC007952.4, SNORD3D, ENSG00000263934, MAP2K3, UNC119, BLTP2, LOC101927018, MYO18A, TAOK1, AC068025.1, MIR4523, SSH2, AC023389.1, RPL9P30, RHOT1, LNCMB1, ZNF207, MIR632, GGNBP2, DUSP14, ENSG00000289110, LASP1, ORMDL3,
RARA, ENSG00000278954, P3H4, NAGLU, ENSG00000266929, CNTNAP1, CCR10, COA3, AARSD1, LOC124904138, DHX8, MPP3, TMEM101, UBTF, SLC25A39, LOC124904009, MAPT, CDC27, KPNB1, KPNB1-DT, SNX11, HOXB9, ATP5MC1, SNF8, ENSG00000289021,
ZNF652, ZNF652-AS1, PHB1, SPOP, FAM117A, KAT7, H1-9P, ANKRD40, LUC7L3, HLF, SRSF1, ENSG00000266086, ENSG00000279069, SUPT4H1, RNF43, ENSG00000285897, LOC124904154, ENSG00000290039, TRIM37, LOC124904039, VMP1, PTRH2, METTL2A, CYB561, TACO1,
AMZ2P1, GNA13, RGS9, PITPNC1, NOL11, BPTF, SLC39A11, RPL38, ENSG00000236770, NUP85, SMIM5, RECQL5, SAP30BP, AC087749.2, TRIM65, AC087289.2, AANAT, UBE2O, SNHG16, AC015802.4, LOC105274304, BIRC5, ENSG00000279886, ENSG00000267676, ENSG00000267737,
RN7SL454P, CYTH1, CBX4, GAA, ENDOV, RNF213-AS1, AC120024.1, LMTK1, PVALEF, AC139530.1, ENSG00000262660, MRPL12, MAFG, MILIP, CCDC57, SLC16A3, HEXD, OGFOD3, CYBC1, AC132938.6, TBCD, AP001178.3, ENSG00000265907, LINC01895, TGIF1,
ZBTB14, ARHGAP28, ENSG00000266441, LOC124904242, NDUFV2, ENSG00000265257, ENSG00000288939, RALBP1, PPP4R1, ENSG00000263627, GNAL, AP005137.2, AFG3L2, PSMG2, SPIRE1, SEH1L, CEP192, ENSG00000266969, CABLES1, AC011731.1, AQP4-AS1, CHST9, NOL4, AC104985.1, TPGS2,
KIAA1328, PIAS2, KATNAL2, IER3IP1, ENSG00000267228, RPL17-C18orf32, RPL17, SNORD58B, CXXC1, NARS1, ZNF532, PHLPP1, BCL2, SERPINB8, LOC105372165, AC015819.2, PARD6G-AS1, TPGS1, ENSG00000266933, ARID3A, WDR18, GRIN3B, FAM174C, LINGO3, FZR1,
MFSD12, AC005786.2, DAPK3, SIRT6, ANKRD24, SH3GL1, UBXN6, AC011498.1, MLLT1, TUBB4A, PNPLA6, ENSG00000268614, TRAPPC5, MAP2K7, AC010336.1, SNAPC2, ZNF558, MBD3L1, AC008734.2, ZNF559, ZNF559-ZNF177, ZNF561-AS1, EIF3G, ANGPTL8, ZNF627,
ZNF439, ZNF433-AS1, ENSG00000269693, DHPS, ENSG00000285589, TNPO2, JUNB, PRDX2, THSD8, RAD23A, STX10, IER2, CACNA1A, C19orf53, AC008686.1, HACL2, WIZ, TPM4, RAB8A, TMEM38A, SMIM7, ENSG00000268790, ANO8, GTPBP3, ENSG00000273654,
IQCN, JUND, MIR3188, SSBP4, FKBP8, UBA52, COPE, DDX49, TMEM161A, TSHZ3, ENSG00000267662, RHPN2, ENSG00000289378, HPN, NFKBID, ZNF790, ZNF585A, ZNF383, ZNF570, ZNF569, ZFP30, SIPA1L3, WDR87, ECH1, SIRT2,
NFKBIB, SUPT5H, MAP3K10, SNRPA, ACTMAP, ENSG00000268643, CIC, IRGQ, ZNF576, SRRM5, ZNF296, ENSG00000267348, PPP1R37, CALM3, PPP5D1P, GRWD1, SNRNP70, PPFIA3, FLT3LG, ENSG00000273189, RPS11, SNORD35B, PRRG2, NOSIP, SCAF1,
PRMT1, FUZ, NR1H2, CLEC11A, C19orf48P, ENSG00000269181, ENSG00000269388, LINC01530, SPACA6, ZNF841, ZNF808, ZNF160, NDUFA3, OSCAR, LENG9, RDH13, PPP1R12C, AC010327.8, ENSG00000267110, AC020922.4, EPN1, AC008735.2, ZNF444, ZNF667-AS1, ZNF667,
ZNF543, ZNF547, TRAPPC2B, ENSG00000268133, ENSG00000268750, ZNF587B, ZNF417, ENSG00000269476, ZNF274, ZNF837, ZNF584, ENSG00000232098, ZNF324B, SLC27A5, AC012313.9, ZBTB45, EIPR1, RPS7, LOC124907726, AC093904.1, ITGB1BP1, CPSF3, LOC100506405, NBAS, PUM2,
KCNK3, AGBL5, OST4, ZNF513, IFT172, CCDC121, GPN1, SUPT7L, SLC4A1AP, WDR43, SLC30A6, SLC30A6-DT, AC073218.1, LINC03063, SOS1, LINC01126, PREPL, CAMKMT, ENSG00000239332, CALM2, ENSG00000273269, CCDC88A, AHSA2P, B3GNT2, EHBP1,
MEIS1, ATP6V1B1-AS1, ZNF638, DGUOK, BOLA3, BOLA3-DT, MRPL53, PCGF1, MRPL19, AC022210.2, POLR1A, PTCD3, RNU2-63P, LOC105374852, ZNF514, ZNF2, ENSG00000289685, TMEM127, CIAO1, EIF5B, REV1, ENSG00000233639, POU3F3, AC018730.1, LINC01159,
ROSSALIND, TSLIG2, ENSG00000272994, EDAR, BCL2L11, AC017002.6, FBLN7, POLR1B, SLC20A1, ENSG00000237753, ENSG00000234174, PAX8, ZNG1B, MIR1302-3, ENSG00000287165, WASH2P, SLC35F5, ACTR3, AC110769.2, NIFK, VMA22, IMP4, LINC03124, CCNT2, ENSG00000224043,
R3HDM1, ZRANB3, CXCR4, ENSG00000289974, AC018678.1, ACVR2A, MMADHC, MMADHC-DT, NR4A2, MARCHF7, AC009961.1, RBMS1, PSMD14-DT, PSMD14, ENSG00000224490, TTC21B, METTL5, SP5, LINC01124, ERICH2, ENSG00000234350, GORASP2, DYNC1I2, SP3, OLA1,
ATF2, MIR933, AC096649.1, AC074286.1, CHROMR, NUP35, PMS1, ORMDL1, STAT1, SLC39A10, CCDC150, ENSG00000282836, HSPE1, HSPD1, HSPE1-MOB4, SATB2, C2orf69, LOC101927687, TYW5, MAIP1, ALS2, FZD7, AC069148.1, BMPR2, NBEAL1,
ENSG00000227946, KLF7, MIR7845, METTL21A, FZD5, PIKFYVE, IKZF2, AC079610.1, LINC01280, ARPC2, PNKD, ENSG00000290093, PTPRN, CHPF, TMEM198, WDFY1, ENSG00000286239, MRPL44, LOC124907995, SP100, ENSG00000289018, COPS7B, BOK, LOC105373974, D2HGDH,
AC114730.1, TRIB3, TBC1D20, TCF15, PSMF1, AL110114.1, NSFL1C, STK35, ENSG00000226644, ENSG00000286022, AL121899.4, SNRPB, NOP56, MIR1292, IDH3B, ENSG00000228293, MRPS26, UBOX5, FASTKD5, SPEF1, AP5S1, ENSG00000252096, TMEM230, TRMT6, MCM8,
ENSG00000286235, PLCB4, SNAP25, SNAP25-AS1, JAG1, LOC102606466, AL133331.1, ESF1, NDUFAF5, SNRPB2, AL034428.1, DSTN, RALGAPA2, NXT1, GINS1, POFUT1, PLAGL2, ZNF341, LOC124904890, CHMP4B, ZNF341-AS1, EDEM2, ENSG00000235214, EIF6, UQCC1,
ROMO1, NFS1, RBM39, ENSG00000289872, SCAND1, AL035420.1, NORAD, AAR2, TGIF2, MROH8, RPN2, SRC, CTNNBL1, SNHG17, SNHG11, SACK1D, PLCG1, PLCG1-AS1, LPIN3, OSER1, OSER1-DT, PKIG, TP53RK, NCOA3, CSE1L,
CSE1L-DT, STAU1, UBE2V1, PEDS1-UBE2V1, PEDS1, LINC01270, PTPN1, BCAS4, RTF2, PMEPA1, NKILA, ENSG00000215440, GNAS, NELFCD, ENSG00000285091, MTG2, ENSG00000289537, AL357033.3, MRGBP, ENSG00000225978, HAR1B, ENSG00000274915, YTHDF1, PPDPF, PTK6,
RTEL1, RWDD2B, USP16, AF129075.2, PAXBP1, EPCIP-AS1, OLIG1, AP000282.1, IFNAR2, MORC3, AP000692.2, CLDN14, HLCS, HLCS-AS1, DYRK1A, AP001437.1, AP001437.2, BRWD1, ENSG00000255568, ENSG00000227702, LINC01671, PKNOX1, TMEM97P1, CFAP410, AP001062.2,
PTTG1IP, ENSG00000289009, ITGB2, ENSG00000288885, C21orf58, PCNT, ENSG00000289511, MICAL3, DGCR8, TRMT2A, RANBP1, MED15, SNAP29, PI4KA, TMEM191C, YPEL1, MAPK1, SNRPD3, GUCD1, GGT1, KIAA1671-AS1, Z99774.1, MIATNB, ENSG00000275942, ENSG00000276991,
AL020994.1, TTC28, XBP1, Z93930.2, RHBDD3, EWSR1, SEC14L6, ENSG00000225774, EIF4ENIF1, AL096701.4, ENSG00000100101, NOL12, TPTEP2-CSNK1E, ENSG00000291015, JOSD1, NPTXR, LOC101927202, AL031590.1, SACK1F, TNRC6B, ENSG00000261202, L3MBTL2, TOB2, ENSG00000289841, PHF5A,
SNU13, C22orf46P, CCDC134, CENPM, POLDIP3, Z93241.1, RNU12, CYB5R3, PACSIN2, SCUBE1-AS1, RTL6, PRR5, PRR5-ARHGAP8, NUP50, NUP50-DT, LOC730668, GTSE1, GTSE1-DT, LINC00898, EPIC1, PIM3, CIMAP1B, ENSG00000251322, SETD5, THUMPD3-AS1,
TTLL3, EMC3, ENSG00000291224, SEC13, ATG7, VGLL4, TAMM41, MKRN2, RAF1, ENSG00000290072, RAB5A, EFHB, NKIRAS1, NR1D2, RARB, CMC1, OSBPL10, ZNF860, DYNC1LI1, STAC, GOLGA4, GOLGA4-AS1, MYD88, CTNNB1, HIGD1A,
ENSG00000280571, AC006058.3, ZNF445, EXOSC7, ZDHHC3, CDCP1, KIF9, KLHL18, MAP4, PRKAR2A, PRKAR2A-AS1, USP4, LINC03143, IFRD2, HYAL2, TMEM115, CACNA2D2, RAD54L2, RPL29, PHF7, BAP1, APPL1, HESX1, ENSG00000174840, AC092418.2,
SLMAP, PXK, CFAP20DC, ENSG00000243295, THOC7, ATXN7, MAGI1, TMF1, SHQ1, LINC02050, LINC02025, LINC00971, NSUN3, DHFR2, ST3GAL6, ENSG00000239445, RDUR, ALCAM, CCDC80, BOC, AC026341.1, WDR5B, ENSG00000242531, WDR5B-DT, KPNA1,
LOC107984000, MYLK, ZXDC, CNBP, LOC105374101, TMCC1, DNAJC13, NPHP3, NPHP3-AS1, NPHP3-ACAD11, ANAPC13, CEP63, ENSG00000288700, MSL2, STAG1, STAG1-DT, NCK1, NCK1-DT, PXYLP1, EEF1A1P45, WWTR1-AS1, COMMD2, SERP1, EIF2A, CCNL1,
AC092944.1, MFSD1, AC080013.5, IQCJ-SCHIP1, KPNA4, KRT8P12, PRKCI, PLD1, FNDC3B, TNFSF10, RPL29P34, DNAJC19, SOX2-OT, ATP11B, ENSG00000240063, MCCC1, B3GNT5, YEATS2, PARL, RPSAP31, ENSG00000283765, ABCC5, EIF2B5, ENSG00000272721, EPHB3,
GPS2P2, LPP, LPP-AS2, LOC124909475, ENSG00000260261, ENSG00000290762, FBXO45, WDR53, AC024560.1, AC024560.5, TMEM175, GAK, LETM1, NSD2, RNF4, FAM193A, SLC75A1, MRFAP1L1, BLOC1S4, KIAA0232, WDR1, ENSG00000289865, HS3ST1, ENSG00000287778, ENSG00000289201,
SEPSECS, ENSG00000281501, STIM2, STIM2-AS1, AC097480.1, N4BP2, AC111198.1, NFXL1, AC104066.4, SRD5A3, ENSG00000288695, CEP135, EXOC1-AS1, PPAT, YTHDC1, GRSF1, SCARB2, FAM47E, HNRNPD, ENSG00000272677, SEC31A, THAP9, THAP9-AS1, COQ2, HELQ,
MRPS18C, NUDT9, RAP1GDS1, ENSG00000214559, ENSG00000289532, TSPAN5, ENSG00000260641, EIF4E, AC019131.1, NFKB1, AF213884.3, ENSG00000246560, RPL34, RPL34-DT, SEC24B, SEC24B-AS1, ENSG00000288913, ELOVL6, ANK2, UGT8, SEC24D, USP53, ENSG00000178636, MAD2L1, ENSG00000250938,
PRDM5, NDNF, ANXA5, EXOSC9, HSPA4L, MFSD8, ABHD18, ANAPC10, ABCE1, ENSG00000285713, SLC10A7, ENSG00000288998, PRMT9, AC080078.1, PPID, TMA16, TMEM192, WDR17, ENSG00000177822, AC108142.1, STOX2, ENSG00000250658, ICE1, ICE1-DT, SEMA5A,
SNHG18, CMBL, RAI14, ENSG00000248587, TTC33, FBXO4, PARP8, PLK2, FCHO2, ENSG00000272081, ZBED3, ZBED3-AS1, PDE8B, WDR41, SCAMP1, SCAMP1-AS1, ARSB, RASA1, MEF2C, POLR3G, MBLAC2, NR2F1, MIR2277, ENSG00000287180, RHOBTB3,
RIOK2, AC008883.3, TICAM2, ENSG00000249249, ARL14EPL, TNFAIP8, CAMLG, SLC25A48, SMAD5, ENSG00000275646, FAM13B, ENSG00000246323, BRD8, KIF20A, ENSG00000120709, CDC25C, ETF1, ENSG00000289155, PURA, DELE1, ENSG00000280047, YIPF5, ENSG00000288774, ABLIM3, MIR145,
GM2A, G3BP1, ATOX1, LOC100652758, LSM11, CLINT1, AC091979.2, ADRA1B, ZBED8, MIR3142HG, ENSG00000253978, BNIP1, ENSG00000253172, STC2, NSG2, LINC01411, ENSG00000289731, KIAA1191, UIMC1, NSD1, RGS14, FAM193B, ENSG00000272459, HNRNPH1, TBC1D9B,
RNF130, AC008443.4, AC008443.9, EXOC2, ENSG00000271727, AL357054.4, RREB1, DSP-AS1, TFAP2A-AS2, NEDD9, GFOD1, NOL7, ENSG00000261071, MCUR1, RNF182, ENSG00000285639, AL353152.2, ENSG00000289863, NUP153, ENSG00000272269, RNF144B, E2F3, C6orf62, LINC02828, H4C1,
H4C5, H4C8, ENSG00000289447, HCG11, H2AC11, ENSG00000176933, LINC01623, AL645939.5, TRIM39, HCG18, ENSG00000270604, RPP21, DHX16, GTF2H4, ENSG00000288473, ABHD16A, ZBTB12, WHR1, DXO, GPSM3, BRD2, ENSG00000289975, HCG25, TAPBP, LINC00336,
LEMD2, ZNF76, KCTD20, PXT1, CPNE5, C6orf89, MDGA1, LRFN2, FOXP4, FOXP4-AS1, TFEB, ENSG00000124593, FRS3, PRICKLE4, PEX39, DNPH1, MAD2L1BP, GTPBP2, AARS2, CYP39A1, SLC25A27, TNFRSF21, ADGRF4, GCLC, PRIM2,
ADGRB3, ENSG00000230910, LOC127898563, FAM135A, SLC17A5, SNHG5, PM20D2, PM20D2-AS1, MANEA, MANEA-DT, UFL1, ENSG00000233797, NDUFAF4, ENSG00000287044, Z95118.2, SESN1, CDK19, FYN, FYN-DT, LINC02880, HDAC2, ENSG00000228624, ZUP1, SMPDL3A, ECHDC1,
EPB41L2, STX7, TBPL1, LOC128092253, AL355881.1, ENSG00000290029, TNFAIP3, ENSG00000237499, PERP, ENSG00000234147, RNA5SP221, PHACTR2, PLAGL1, HYMAI, EPM2A, AL023806.1, SHPRH, SASH1, LATS1, LOC645967, SYNJ2, AL627422.2, MIR3939, PHF10, ERMARD,
DYNLT2, TBP, PRKAR1B, COX19, AC073957.1, MICALL2, ENSG00000225981, ACTB, AIMP2, PMS2, USP42, DAGLB, KDELR2, INTS15, LOC124901582, ZNF12, CDCA7L, SNHG26, NUP42, CCDC126, AC003093.1, HOXA-AS3, HIBADH, CPVL, PLEKHA8,
ENSG00000237004, DPY19L2P1, SEPTIN7, SEPTIN7-DT, MPLKIP, SUGCT, DBNL, ENSG00000288746, POLM, POLD2, TMED4, AC004938.2, OGDH, PPIA, IGFBP1, LINC03211, FIGNL1, ENSG00000290114, SUMF2, GUSB, ENSG00000289015, RABGEF1, AC027644.3, ENSG00000291153, PMS2P4,
CLDN3, RFC2, POR, MIR4651, HSPB1, GSAP, ENSG00000273341, CDK6-AS1, GNG11, AC003092.1, CASD1, ZNF394, TRIM4, STAG3, GPC2, ZCWPW1, MEPCE, ENSG00000184414, ENSG00000289886, LRCH4, FBXO24, UFSP1, FBXL13, ARMC10, IFRD1,
LOC128031837, ENSG00000288640, TMEM168, FOXP2, CTTNBP2, ING3, CPED1, RBM28, RNU7-27P, ATP6V1F, FLNC-AS1, MKLN1, LUC7L2, FMC1, FMC1-LUC7L2, AC083880.1, TBXAS1, HIPK2, AGK, AGK-DT, ZNF786, ZNF783, ZNF777, ENSG00000276538, FASTK,
ENSG00000290095, ENSG00000239911, AC099552.5, LOC389602, NOM1, NEIL2, VPS37A, CNOT7, GFRA2, CCAR2, LOC254896, ENSG00000284956, CHMP7, LOXL2-AS1, LOXL2, AC107373.2, EBF2, ADRA1A, UBXN8, MAK16, TTI2, SNORD13, LINC01605, ERLIN2, LOC102723701,
BRF2, ASH2L, AC009630.2, ENSG00000271938, ENSG00000289603, THAP1, ENSG00000286837, RNF170, HOOK3, MIR4469, FNTA, ENSG00000233858, LYN, SDCBP, NSMAF, GGH, EYA1, STAU2-AS1, STAU2, ELOC, JPH1, GDAP1, PKIA, LOC124901966, MIR5708,
RPS5P5, PAG1, FABP5, E2F5, ENSG00000260493, AC011773.1, MMP16, ENSG00000253553, TMEM64, PDP1, MIR378D2HG, MIR378D2, DPY19L4, NDUFAF6, TSPYL5, MTDH, AP002982.2, UBR5, ATP6V1C1, AP003550.1, ENSG00000251003, OXR1, EIF3E, EMC2, NUDCD1,
ENY2, TRPS1, AARD, EXT1, MTBP, MRPL13, HAS2-AS1, AC068228.3, C8orf76, FBXO32, TMEM65, TRIB1, PHF20L1, ZFAT, KCNK9, TRAPPC9, ENSG00000280326, TSNARE1, AC134682.1, JRK, MAFA, ZC3H3, RN7SKP175, AC067930.8, GFUS,
SCRIB, PUF60, ENSG00000287222, CYC1, MAF1, MROH1, DGAT1, VPS28, ARHGAP39, ZNF34, ZNF7, ZNF16, C8orf33, GLIS3, ENSG00000228322, ERMP1, DMAC1, PTPRD-DT, ENSG00000230365, BNC2, BNC2-AS1, SAXO1, RRAGA, C9orf72, ANKRD18B,
UBAP2, RN7SKP114, ENSG00000288949, NUDT2, ARID3C, PIGO, PIGO-AS1, AL133410.1, AL512604.3, EBLN3P, ZCCHC7, LOC105376034, DCAF10, SLC25A51, ENSG00000237846, ENSG00000284116, FRG1HP, LOC107984035, ENSG00000276386, KLF9, ENSG00000289159, LINC01504, LOC101927234, ENSG00000270954, CARNMT1,
RASEF, AL499602.1, RMI1, ENSG00000287750, AL390760.1, ZNF169, LINC02603, ENSG00000158169, PRXL2C, TDRD7, AL512590.3, ANP32B, SEC61B, ALG2, ERP44, INVS, NIPSNAP3A, CT70, SLC44A1, ZNF462, EPB41L4B, ZNF483, FKBP15, SLC31A1, WDR31,
ALAD, POLE3, C9orf43, COL27A1, CDK5RAP2, STOM, LOC102723324, PDCL, RC3H2, NR6A1, WDR38, ARPC5L, GAPVD1, ZNF79, TOR2A, AK1, PIP5KL1, ENSG00000234771, PTGES2, PTGES2-DT, TRUB2, COQ4, ENDOG, ASB6, FNBP1,
PRRC2B, GTF3C4, DDX31, AK8, SPACA9, BRD3OS, MIR4669, AL669970.2, COL5A1, LINC02846, QSOX2, SEC16A, C9orf163, EGFL7, CCDC183, FBXW5, C8G, SSNA1, ANAPC2, NELFB, BX255925.4, PLCXD1, GTPBP6, PPP2R3B, AL732314.6,
SLC25A6, ENSG00000228459, MID1, TCEANC, OFD1, TRAPPC2, ASB9, CLTRN, ENSG00000285602, CA5BP1, CA5B, MBTPS2, ACOT9, EIF2S3, POLA1, BCOR, DDX3X, UBA1, ZNF41, ENSG00000196741, SYP, KDM5C, SMC1A, RIBC1, VCF2,
OPHN1, YIPF6, ENSG00000289038, LOC105373244, ENSG00000226515, BRWD3, LOC124905202, GLA, HNRNPH2, IL13RA1, NKAP, RTL8B, RTL8A, GABRE, SLC6A8, EMD, DKC1, FUNDC2, RAB39B, FAM41C, ENSG00000272438, SAMD11, NOC2L, KLHL17, PLEKHN1,
AL645608.7, HES4, AL645608.1, LOC100288175, C1orf159, TNFRSF18, UBE2J2, SCNN1D, ACAP3, PUSL1, CCNL2, MRPL20-AS1, MRPL20, ATAD3A, FNDC10, ENSG00000286989, MIB2, AL691432.2, MMP23B, CDK11B, FO704657.1, SLC35E2B, NADK, TMEM52, PRKCZ,
PRKCZ-DT, FAAP20, AL590822.1, SKI, MORN1, RER1, AL139246.4, PANK4, TNFRSF14, PRXL2B, PRDM16, PRDM16-DT, MEGF6, TPRG1L, AL513320.1, WRAP73, SMIM1, CEP104, DFFB, NPHP4, ENSG00000226944, RNF207, ICMT, ICMT-DT, HES3,
GPR153, ACOT7, AL031848.2, ZBTB48, KLHL21, THAP3, VAMP3, PER3, ERRFI1, ENSG00000238290, RERE, GPR157, SPSB1, LINC02606, SLC25A33, TMEM201, CLSTN1, CTNNBIP1, UBE4B, KIF1B, CENPS, CENPS-CORT, AL139424.1, CASZ1, SRM,
EXOSC10, ENSG00000230337, MTOR, UBIAD1, DISP3, FBXO6, MAD2L2, RNU5E-4P, PLOD1, MFN2, AL096840.2, MIIP, DHRS3, PRDM2, KAZN, EFHD2, LOC124903852, ENSG00000235084, ENSG00000237301, FBLIM1, SPEN, SPEN-AS1, ZBTB17, EPHA2, ENSG00000227959,
AL451042.1, CPLANE2, NECAP2, CROCCP3, RNU1-1, AL137802.2, ENSG00000285853, NBPF1, MST1L, ENSG00000290851, RNU1-2, BX284668.6, ENSG00000290122, PADI2, RCC2, ARHGEF10L, ALDH4A1, IFFO2, UBR4, EMC1-AS1, MRTO4, EMC1, SLC66A1, AKR7A2, CAPZB,
ENSG00000158747, HTR6, OTUD3, CAMK2N1, ENSG00000289402, CDA, PINK1, MIR6084, DDOST, KIF17, HP1BP3, EIF4G3, AL031005.2, ECE1, NBPF3, ALPL, RAP1GAP, CDC42, ENSG00000285752, EPHA8, EPHB2, LUZP1, ENSG00000289014, HNRNPR, ZNF436,
ZNF436-AS1, TCEA3, ASAP3, ID3, RPL11, ELOA, PITHD1, ELOA-AS1, LYPLA2, HMGCL, FUCA1, PNRC2, SRSF10, MYOM3, IFNLR1, GRHL3, ENSG00000232298, RCAN3, CLIC4, AL445471.2, MIR4425, SYF2, AL031432.4, ENSG00000284657, RSRP1,
AL031432.3, ENSG00000261349, TMEM50A, ENSG00000259984, LDLRAP1, MAN1C1, SELENON, AUNIP, AL033528.2, STMN1, MIR3917, TRIM63, PDIK1L, ZNF593, C1orf232, CEP85, SH3BGRL3, UBXN11, CRYBG2, HMGN2, ARID1A, ENSG00000290006, GPN2, GPATCH3, NUDC,
TRNP1, TENT5B, SYTL1, MAP3K6, GPR3, WASF2, AHDC1, AL445490.1, FAM76A, AL020997.5, STX12, AL020997.2, RPA2, XKR8, AL512288.1, EYA3, DNAJC8, SESN2, MED18, SNHG3, ENSG00000229388, GMEB1, EPB41, TMEM200B, AL357500.1,
MECR, AC092265.1, AL137027.1, LINC01778, SDC3, PUM1, ENSG00000229167, PEF1, ENSG00000235790, AC114488.3, AL354919.2, SPOCD1, TMEM39B, KPNA6, IQCC, ENSG00000224066, EIF3I, TMEM234, HDAC1, MARCKSL1, AL109945.1, ZBTB8A, RBBP4, TSLIG1, SYNC,
AC114489.1, TMEM54, RNF19B, ENSG00000278966, TRIM62, ZNF362, CSMD2, SMIM12, ZMYM6, ZMYM1, ENSG00000271741, SFPQ, ZMYM4, C1orf216, CLSPN, AGO4, AGO1, TRAPPC3, EVA1B, STK40, MRPS15, ZC3H12A, LITATS1, MIR6732, SNIP1,
GNL2, AL513220.1, AIRIM, MANEAL, YRDC, C1orf122, MTF1, ENSG00000230955, POU3F1, MIR3659HG, RRAGC, RRAGC-DT, AKIRIN1, NDUFS5, PABPC4, PPIE, LINC02811, MYCL, CAP1, PPT1, ZMPSTE24, ENSG00000259943, KCNQ4, SCMH1, AC093151.8,
ENSG00000204060, ENSG00000287587, CCDC30, P3H1, C1orf50, ENSG00000283580, ERMAP, SVBP, ENSG00000288955, CFAP144, EBNA1BP2, CFAP57, MIR6733, AL139289.3, CDC20, CDC20-DT, ELOVL1, ENSG00000288772, MED8, SZT2, PTPRF, KDM4A, ENSG00000284989, ST3GAL3, ENSG00000236200,
ARTN, DPH2, ATP6V0B, ENSG00000285649, B4GALT2, CCDC24, DMAP1, ERI3, RNU5F-1, KIF2C, PLK3, DYNLT4, BTBD19, ENSG00000290041, EIF2B3, UROD, HECTD3, LINC01144, AKR1A1, NASP, ENSG00000289407, GPBP1L1, TMEM69, KLHL27, MAST2,
AL358075.1, RAD54L, LRRC41, UQCRH, NSUN4, DMBX1, ATPAF1, EFCAB14-AS1, EFCAB14, LINC00853, ENSG00000225506, PDZK1IP1, STIL, CMPK1, FOXD2, TRABD2B, SPATA6, RPL21P25, FAF1, ENSG00000290102, RNF11, EPS15, OSBPL9, NRDC, KTI12,
AL445685.1, ENSG00000285839, CC2D1B, AL513218.2, ENSG00000224680, TUT4, ZYG11B, SCP2, CPT2, CZIB, CZIB-DT, MAGOH, MAGOH-DT, GLIS1, YIPF1, TCEANC2, TMEM59, MIR4781, CDCP2, MRPL37, CYB5R5, SSBP3, TTC4, PARS2, AC096536.3,
TMEM61, LOC105378736, USP24, LINC01767, PLPP3, C8A, DAB1, OMA1, AL035411.3, MYSM1, HOOK1, CYP2J2, ATG4C, LINC00466, ALG6, ROR1, ENSG00000234784, DNAJC6, ENSG00000290094, LEPR, LEPROT, PDE4B, DNAI4, MIER1, ENSG00000289394
